# Lymphedema praecox

Organism: Homo sapiens
Source: DisGeNET, all sources
Class: Disease or Syndrome

Score below 0.1, mostly text-mined (9):
FLT4, FOXC2, GATA2, AKT1, VEGFD, GJA1, LYVE1, SOX18, GJC2

UMLS: C0238261
